hematopoietic progenitor cell differentiation
Homo sapiens, Harmonizome dataset GO Biological Process Annotations 2025

The process in which precursor cell type acquires the specialized features of a hematopoietic progenitor cell, a class of cell types including myeloid progenitor cells and lymphoid progenitor cells. (Gene Ontology, GO_0002244)

Link: http://amigo.geneontology.org/amigo/term/GO:0002244
Set type: biological process
Association: gene-biological process associations from curated gene annotations
Measurement: association by literature curation

Genes (29):
INHBA, MLF1, TP53, MIXL1, SP7, ARMC6, SFRP1, FLT3, SHH, LYN, SBDS, PLD4, TGFB1, BATF, FSTL3, TMEM190, UFL1, HOXB4, BMP4, PRRC2C, PLEK, FST, ACE, TNFRSF13B, MEOX1,
PTPRC, LMBR1L, KIT, MLLT3
